# CDK4

Organism: Homo sapiens
Source: Harmonizome dataset PhosphoSitePlus Substrates of Kinases
Set type: kinase
Association: substrate-kinase associations from low-throughput or high-throughput phosphoproteomics data
Measurement: association by data aggregation

cyclin-dependent kinase 4. The protein encoded by this gene is a member of the Ser/Thr protein kinase family. This protein is highly similar to the gene products of S. cerevisiae cdc28 and S. pombe cdc2. It is a catalytic subunit of the protein kinase complex that is important for cell cycle G1 phase progression. The activity of this kinase is restricted to the G1-S phase, which is controlled by the regulatory subunits D-type cyclins and CDK inhibitor p16(INK4a). This kinase was shown to be responsible for the phosphorylation of retinoblastoma gene product (Rb). Mutations in this gene as well as in its related proteins including D-type cyclins, p16(INK4a) and Rb were all found to be associated with tumorigenesis of a variety of cancers. Multiple polyadenylation sites of this gene have been reported. [provided by RefSeq, Jul 2008] (NCBI Entrez Gene Database, 1019)

Genes (18):
- SOD2 (superoxide dismutase 2)
- RB1 (RB transcriptional corepressor 1)
- MEF2D (myocyte enhancer factor 2D)
- WDR77 (WD repeat domain 77)
- PELP1 (proline, glutamate and leucine rich protein 1)
- RBL2 (RB transcriptional corepressor like 2)
- BRCA1 (BRCA1 DNA repair associated)
- CEBPA (CCAAT enhancer binding protein alpha)
- TCF3 (transcription factor 3)
- UBTF (upstream binding transcription factor)
- CELF1 (CUGBP Elav-like family member 1)
- RUNX3 (RUNX family transcription factor 3)
- FOXO1 (forkhead box O1)
- RASSF1 (Ras association domain family member 1)
- FOXM1 (forkhead box M1)
- GATA4 (GATA binding protein 4)
- RBL1 (RB transcriptional corepressor like 1)
- SMAD3 (SMAD family member 3)

Link: http://www.ncbi.nlm.nih.gov/gene/1019
